ventral pallidum
Mus musculus, Enrichr library Allen Brain Atlas

Set type: genes expressed above or below the brain average in a brain structure
Resource: http://www.brain-map.org/

Up-regulated or higher (301):
Aars1, Acer3, Acy1, Adarb2, Adcy5, Adora2a, Aifm1, Akap1, Alk, Alppl2, Alx3, Ap2m1, Apol6, Arhgap45, Arl13b, Arx, B4galt2, Bcl11b, Bcr, C11ORF52, C12ORF50, C17ORF59, C1qc, C3ORF38, C4ORF47,
Ca12, Cacna2d3, Cacna2d4, Cbr3, Ccdc106, Ccdc154, Cd5, Cd8b1, Cdc42ep3, Cdh4, Cdkl4, Cdo1, Cgn, Chad, Chmp1b, Chrm4, Cldnd2, Clip4, Cmas, Cnfn, Cog8, Cpa3, Cpne5, Cpsf3, Crabp1,
Csk, Cstf3, Cul2, CYP3A7, Dcaf17, Ddah1, Ddb2, Dgat2, Dhcr7, Dlx6, Dnai1, Dock10, Dph2, Dpy19l3, Drc11, Drd1, Drd2, Drd3, Drd5, Ebf4, Eefsec, Efhc2, Egln2, Elfn1, Elmo1,
Elmod1, Entpd1, Erlin1, Eya2, Ezr, F2rl1, F8, Fabp4, Fam110b, Fcer2a, Fgf14, Filip1, FLJ22184, Flrt3, Foxa3, Fstl5, Gabrd, Gabrg1, Gad1, Gad2, Galr1, Garin1b, Gbx1, Gclc, Gnal,
Gpat3, Gpr119, Gpr6, Gpr65, Gpr83, Gpr88, Gprin3, Gtf2h1, Gtf3c5, Gucy1a1, Hexb, Hhipl1, Higd1c, Hirip3, Htr1b, Htr2a, Htr5a, Il17a, Ilkap, Inf2, Inpp5f, Insyn2a, Isl1, Isoc1, Itgb1bp1,
Kazn, Kcna5, Kcnj2, Kcnq5, Kdm3a, Klhl10, Klhl36, Klhl5, Kprp, Lamb3, Lhx6, Lingo3, Lmo1, Lratd1, Ltbr, Lypd1, Lzic, Magi3, Man1a, Mbd3, Mchr1, Megf10, Meis2, Mepce, Mgat4a,
Mia2, Mn1, Morn3, Mrgprx2, Myh4, Myo1g, Nanos1, Ndst4, Negr1, Neto1, Ngfr, Nipsnap3a, Nol3, Nphp1, Npy2r, Nr0b1, Nr1i3, Ntn1, Ntrk1, Nts, Nup93, Ocm, Oprk1, Otof, Otud7b,
Papolb, Pard3, Parp3, Pbld1, Pbx3, Pde10a, Pde1c, Pde3a, Pde7b, Pdyn, Pex5, Pglyrp1, Pir, Piwil1, Pkib, Plcl2, Plekha1, Pmel, Pnmt, Pold1, Ppp1r1b, Ppp1r2, Ppwd1, Prkar2b, Prkch,
Prrt4, Prss46, Psapl1, Ptf1a, Ptpn6, Pttg1ip, Rab3b, Rad17, Rala, Rasd2, Rasgrp2, Rem2, Retreg1, Rgl3, Rgs2, Rgs20, Rgs9, Ric8b, Robo1, Ror2, Rps6ka4, Rps6ka5, Rrp36, Runx1t1, Ryr1,
Sdhc, Selplg, Sema3f, Sema5b, Serpina9, Sertad4, Sesn3, Sftpd, Sh2d5, Sh3rf2, Six3, Slc13a5, Slc17a8, Slc18a3, Slc1a7, Slc22a1, SLC22A24, Slc2a13, Slc32a1, Slc34a3, Slc35d3, Slc39a2, Slc4a11, Slc6a1, Slpi,
Smad4, Smarcd3, Smc5, Smpd3, Snx20, Sowaha, Spata6, Spats1, Spryd4, Spsb2, Srd5a2, Sstr1, Stk26, Strn, Stxbp6, Surf6, Syde2, Sytl5, Tacr1, Tacr3, Tbc1d16, Tbc1d8, Tcerg1, Tcf21, Tcp11x2,
TCTE3, Terf2ip, Tesc, Tet1, Tmem164, Tmem219, Tmtc1, Tnfaip3, Tnfrsf8, Tnni1, Tomm70a, Trim21, Trim26, Trim50, Ttc29, Ufsp1, Umodl1, Vwc2l, Wdpcp, Wfs1, Wnt2, Zbtb39, Zfyve1, ZNF189, ZNF408,
Zswim6

Down-regulated or lower (300):
Grp, A4galt, Aard, Abcg8, Adam11, Adamts12, Adamts2, Adamtsl2, Adcyap1, Adgrv1, Agtrap, Aifm3, Ak4, Akr7a5, Anxa11, Anxa9, Arhgap17, Arid5a, Asb5, Atm, Atp7b, Best1, Boc, C11ORF86, C12ORF71,
C15ORF27, C16ORF90, C17ORF53, C17ORF74, C21ORF62, C2ORF57, C8ORF76, Cars1, Casp8ap2, Casq1, Cavin4, Ccdc138, Ccdc180, Cd3g, Cd63, Cd83, Cdan1, Cdca4, Cebpg, Cflar, Cgnl1, Chchd1, Chek2, Chtf18, Cib3,
Cib4, Clec11a, CLEC18B, Clybl, Cntn4, Cog5, Col15a1, Col4a5, Col5a3, Col8a1, Cryba4, Ctf1, Ctif, Cubn, Cxcl3, Cys1, Cysltr1, Dand5, Dcp1b, Ddx55, Decr2, Dnase1l1, Dydc2, Eci1, Eef1d,
Efna5, Ehmt1, Eif3k, Eml3, Entr1, Entrep1, Ephb3, Etfb, Ets1, Exosc4, Eya4, Fam8a1, Fanci, Fbxo27, Fbxw8, Fcrla, Fgf13, Fgf17, Fgf23, Fmnl3, Fmo4, Fsip2, Fth1, Fzd1, Gfral,
Gga3, Ghr, Ghsr, Gjb5, Glis3, Gpr179, Gpx2, Gxylt1, Hao2, Hdac7, Hdhd3, Hexim2, Cpd, Hoxd4, Hspb3, Htra2, Igfbp5, Il1r2, Impg1, Kat8, Kcnh7, Kcnh8, Kcnj3, Kcnj8, Kcnu1,
Kcp, Kctd3, Kdm4c, Klhl34, Klk7, Klrb1, Krt6b, Laptm4a, Larp6, Lepr, Lgi4, Lig3, Tgs1, LOC100507656, LOC102723899, Ltc4s, Lztfl1, Mageh1, Map3k8, Mapk15, Ebf3, Marchf1, Mars2, Mast4, Matn3,
Mavs, Mcm2, Mfsd12, Mmaa, Mpzl3, Msrb3, Myb, Myo1e, Nbeal2, Nckipsd, Ndufaf2, Nfatc2ip, Nid2, Nipal1, Nrn1, Nsun6, Nubp2, Nup133, Or11h6, Or52d1, Osbpl1a, Ostn, Pabir2, Pafah1b3, Pak1ip1,
Palmd, Paqr8, Pbxip1, Pcbd2, Pcdh9, Pcdhac1, Pdcl2, Pdpn, Pgc, Phldb2, Pias3, Pid1, Pigc, Pigh, Pik3ap1, Pilra, Pkd2l1, Plg, Plxdc1, Polh, Polr2a, Pou2af3, Prdm5, Prdm6, Prkra,
Prodh2, Prom2, Prpf40b, Prr16, Psma1, Psma5, Psme3, Pstpip1, Ptcra, Pus7l, Rab20, Rabgap1, Ralb, Rcor2, Rd3, Rgs9bp, Rhbdf1, Rhof, Rhpn1, Rin3, Rnaseh1, Rnf144a, Rnf41, S100a4, Sall3,
Sall4, Sarm1, Scamp4, Scgb3a1, Sec24b, Septin2, Serpinb9, Setx, Sh2d4b, Skap1, Slc16a9, Slc22a2, Slc22a4, Slc2a2, Slc35d1, Slc38a12, Slc67a1, Slc7a13, Smarcd2, Snap29, Snn, Snrnp35, Spa17, Spef1, Sprr1a,
Srd5a3, Ssh1, Ssna1, Stx3, Sun3, Tbc1d8b, Me1, Tead1, Tekt5, Terf2, Thsd4, Tle6, Tlr5, Tlx2, Tmed3, Tmem108, Tmem150c, Tmem74, Tnks2, Tonsl, Ttc38, Tubal3, Tubd1, Txnip, Tymp,
Uap1l1, Ube2u, Ubqln3, Ubxn11, Unc13c, Upf2, Utp3, Vamp3, Veph1, Vit, Vps13a, Vsig10, Wdr77, Wfikkn1, Wnt6, Xrra1, Zbtb4, Zbtb40, Zcchc2, Zdhhc16, Zdhhc21, Zmat3, ZNF395, ZNF519, ZNF567
